# omega-hydroxydecanoate dehydrogenase activity

Organism: Macaca mulatta
Source: Gene Ontology annotations
Aspect: molecular function
Evidence codes: IEA electronic annotation

Catalysis of the reaction: 10-hydroxydecanoate + NAD+ = 10-oxodecanoate + H+ + NADH.

Genes annotated directly (1):
- ADH1B (alcohol dehydrogenase 1B (class I), beta polypeptide): enables, IEA

Identifier: GO:0050153
Synonyms: w-hydroxydecanoate dehydrogenase activity
Parent terms: is a oxidoreductase activity, acting on the CH-OH group of donors, NAD or NADP as acceptor
